Organism: Homo sapiens
Source: Harmonizome dataset Pathway Commons Protein-Protein Interactions
Set type: interacting protein
Association: protein-protein associations from low-throughput or high-throughput protein-protein interaction data
Measurement: association by data aggregation

Genes (7):
UBC, DHX8, NRF1, NKAP, BUD13, ELAVL1, PRPF40A

Gene list: RBMX2
RNA binding motif protein, X-linked 2.  (NCBI Entrez Gene Database, 51634)
Link: http://www.ncbi.nlm.nih.gov/gene/51634
